ZNF267 (zinc finger protein 267)
Homo sapiens, ChEA3 tissue library, skin

Content: genes co-expressed with the factor in samples of this tissue

Co-expressed genes (300):
SMCHD1, RESF1, AKAP13, TAOK1, SAMSN1, BIRC3, NUFIP2, PCNX1, REL, TAGAP, RP11-322D14.1, PIK3R5, SMG1, MED13, PARP8, PIK3CG, BRWD1, CEP350, UTRN, CYTIP, ZBTB37, DOCK2, NCKAP1L, MACF1, CD53,
FRYL, CFLAR, TIGD1, PDSS1P1, TLR1, HERC1, PTPRC, JAML, LCP2, PLEK, HLA-DQA1, DDX6, IKZF1, LCP1, LRBA, DYRK1A, NOTCH2NLA, USP37, LNPEP, JMJD1C, AVL9, RIF1, IL10RA, BIN2, RANBP2,
GVINP1, TRAF3IP3, ANKRD12, RLIM, SETX, SMG1P3, CYLD, ZNF460, CD2, UBR5, MNDA, BLTP1, MYCBP2, TFEC, B4GALNT2, TET2, DOCK8, CIITA, DICER1, ITPR1, MPEG1, SMG1P1, ANKRD17, ELK4, SNX20,
CD74, SP3, ZNF736, ITPR2, ZNF107, ZNF644, VCPIP1, MARCHF1, ARHGAP30, CD48, CEP192, CYBB, RASGRP1, MGAT4A, WAPL, MS4A6A, LDLRAD4, SFMBT2, LAPTM5, WDFY4, HAPSTR1, GRK3, SYNE2, RNF213, RABGAP1L,
METTL21AP1, CLEC2D, MPV17L, FYB1, TRAJ12, PARVG, CD84, HELB, MGA, CTSS, PTPN22, HECTD1, HELZ, SASH3, CHD1, MAP3K2, PRKCH, FLT3, BIRC6, AC096921.2, RLF, ITSN2, ELMO1, FGD3, YES1P1,
FGL2, CYB5R4, INPP4A, N4BP2, HLA-DOA, ADAM28, RIMBP3, RP11-445J14.1, PPP4R3B, APOL4, RASSF2, APOL6, PIKFYVE, DOCK4, BTK, RALGAPA1, PRKCB, SF3B1, SMAD2, VPS13C, BRAF, KDM7A, ANKHD1, IVNS1ABP, ATM,
CARINH, FNTA, ARHGEF6, TIFAB, BTAF1, U51561.1, PHF3, SLAMF1, HLA-DPB1, BMP2K, HLA-DPA1, IQGAP2, CXCL9, GNA13, ARHGAP25, CD163, CRYBG3, DENND11, DIS3, ALOX5, RP11-627K11.3, PLCG2, TRAJ19, GPR183, BAZ2B,
CDK12, KLHL6, RELCH, SLCO2B1, TRAJ18, BPTF, IL2RG, FMNL3, AKNA, G3BP1, RP11-686D22.10, TOMM20P2, HLA-DMB, USP9X, FCGR2C, DMTF1, P2RY10, ZNF831, SPAG9, RNF169, CYTH4, TESPA1, PLCB2, PDHA1P1, MRC1,
ITGAX, AHR, CLEC7A, TRIP12, CLASP2, TRAJ9, CD69, ZNF562, TRAJ22, NIPBL, SPG11, ZNF678, IRF8, ARHGAP9, RC3H1, ABCD2, E2F3P1, ATF7IP, ARHGEF12, ITK, TRAJ21, CXCR6, LY75-CD302, TRAJ13, KMT2A,
ASH1L, SESN3, XPO4, CNOT1, ITGAM, STRN, VPS13D, DMXL1, IRF1, THSD7A, FPR3, PURB, GPRIN3, NSD1, FGF13, AHCTF1, GIMAP5, SSH2, PRR14L, ARHGAP45, JAK2, STK4, BACH1, CD80, DYRK2,
NBPF19, RAPGEF5, LY75, WDR7, CSF1R, TRAJ16, ANKRD44, COX6CP14, ATP11B, USP15, ATXN3, SNX13, EPC1, CD3E, PANK3, WDR33, SEMA4D, APPL1, NLRC5, ZNF776, ZNF280D, CORO1A, TASOR2, BLTP3B, UBE3A,
DDHD1, CHD2, MBNL1, TBC1D10C, ZNF638, ITGB2, GBP2, ICE1, TNFSF10, TRAC, CCSER1, ARFGEF2, TRAJ14, WDR74, DCP2, KANSL1L, ARHGAP4, DDX18, CENPC, SYNE3, NAIP, KTN1, MKLN1, MDN1, GIMAP4
